microRNA set: KRBOX1
Species: Homo sapiens
Database: miEAA, NPInter mature

microRNAs (4):
- hsa-miR-18b-5p
- hsa-miR-18a-3p
- hsa-miR-489-3p
- hsa-miR-4735-5p
